GO term: BRCA1-C complex
Species: Gallus gallus
Database: Gene Ontology annotations
Description: A protein complex that contains the BRCA1-BARD1 heterodimer, CtIP and Mre11/Rad50/NBS1 (M/R/N) complex, and binds to DNA at DNA damage sites. BRCA1-C binding ta damaged DNA is required for DNA damage-induced Chk1 phosphorylation and the G2/M transition checkpoint.
Identifier: GO:0070533
Parent terms: is a nuclear protein-containing complex
Aspect: cellular component
Evidence codes: IBA biological aspect of ancestor; IEA electronic annotation

Genes annotated directly (2):
- BRCA1 (BRCA1 DNA repair associated): part of, IBA; IEA
- BARD1 (BRCA1 associated RING domain 1): part of, IBA; IEA

Genes annotated directly: part of, IEA (4):
MRE11, NBN, RAD50, RBBP8
